# statin

Organism: Homo sapiens
Source: Harmonizome dataset GeneRIF Biological Term Annotations
Set type: biological term
Association: gene-biological term associations from literature-supported statements describing functions of genes
Measurement: association by literature curation

Genes (76):
ABCA1, ABCB1, ABCC1, ABCC4, ABCC5, ABCG2, ABCG5, ABCG8, AGT, AGTR1, AOC3, APLN, APLNR, APOA1, APOA5, APOB, APOM, BDNF, BMP2, CCL26, CDKN2B-AS1, CETP, CHI3L1, COQ10A, COQ2,
CRP, CXCL5, CXCL8, CXCL9, CYP3A4, DSP, EEF1A2, EYS, F2R, FOS, FOXO1, GFM2, GNB3, HMGCR, HNRNPA1, ID1, IL10, IL6, JUN, KIF6, KLF2, KLK1, LDLR, LPA, LTA,
MAPK8, MMP2, MMP9, NOS3, NPC1L1, NPPB, NR1I2, NR1I3, OLR1, PCSK9, PIP4P1, PLTP, PON1, PPARA, PPARG, PTX3, RAC1, RETN, RHOA, RXRA, SLCO1B1, SLCO2B1, SPARC, SREBF1, STAT3,
TLR4
